Disease: Narcolepsy-Cataplexy Syndrome
Species: Homo sapiens
Database: DisGeNET, all sources
UMLS: C0751362
Class: Disease or Syndrome

Score 0.3 or more (16):
HLA-DQB1, HLA-DRB1, MOG, P2RY11, HCRT, CHKB, CPT1B, CTSH, HCRTR2, PENK, TAC1, TRA, TRH, TNFSF4, SOCS2, ZNF365

Score 0.1 to 0.3 (1):
UBXN2B

Score below 0.1, mostly text-mined (13):
GNAO1, HLA-DQB2, REM1, ACHE, CD59, CHAT, HCRTR1, LEP, PSG5, SLC18A3, SNTA1, FRS2, SLC5A7
